Sertoli cell, Serum
Homo sapiens, CellMarker 2.0

Cell Ontology: CL:0000216
Papers: Transferrin in seminal plasma and in serum of men: its correlation with sperm quality and hormonal status. Human reproduction (Oxford, England) 1990 (PMID 2112555)
Tissue: Serum
Condition: normal

Marker genes (1):
- Transferrin: experiment (PMID 2112555)
